# phosphatidylserine decarboxylase activity

Organism: Gallus gallus
Source: Gene Ontology annotations
Aspect: molecular function
Evidence codes: IBA biological aspect of ancestor; IEA electronic annotation

Catalysis of the reaction: H+ + phosphatidyl-L-serine = CO2 + phosphatidylethanolamine.

Genes annotated directly (2):
- GOT1 (glutamic-oxaloacetic transaminase 1): enables, IEA
- PISD (phosphatidylserine decarboxylase): enables, IEA; IBA

Identifier: GO:0004609
Parent terms: is a carboxy-lyase activity
